Organism: Mus musculus
Source: Mouse Genome Informatics, Mammalian Phenotype annotations of single-gene genotypes

Genes whose perturbation gives this phenotype (7):
- Atad3a (ATPase family, AAA domain containing 3A): Atad3a<Gt(E118D03)Wrst>/Atad3a<Gt(E118D03)Wrst> PMID:23372768
- Map2k1 (mitogen-activated protein kinase kinase 1): Map2k1<tm1.1Bacc>/Map2k1<tm1.1Bacc> PMID:19219045
- Ppp1r8 (protein phosphatase 1, regulatory subunit 8): Ppp1r8<tm1Ave>/Ppp1r8<tm1Ave> PMID:15199142
- Pou2f1 (POU domain, class 2, transcription factor 1): Pou2f1<tm1Cav>/Pou2f1<tm1Cav> PMID:20876643
- Mapk1 (mitogen-activated protein kinase 1): Mapk1<tm1Melo>/Mapk1<tm1Melo> PMID:14502223
- Tfap2c (transcription factor AP-2, gamma): Tfap2c<tm1Will>/Tfap2c<tm1Will> PMID:12015300
- Sox2 (SRY (sex determining region Y)-box 2): Sox2<tm1Rlb>/Sox2<tm1Rlb> PMID:12514105

Phenotype: absent ectoplacental cone
missing the thickened trophoblast of the blastocyst in rodents that becomes the fetal portion of the placenta
Identifier: MP:0001717
Synonyms: absence of ectoplacental cone; absent epamniotic cone
Parent terms: is a abnormal ectoplacental cone morphology
